Organism: Caenorhabditis elegans
Source: WormEnrichr library GO Biological Process AutoRIF Predicted zscore
Set type: genes predicted for the term from their co-expression with genes already linked to it

Genes (200):
daf-37, sul-2, W05H12.1, nca-2, rimb-1, bug-1, T28D6.4, rhgf-1, cpna-5, ZC581.9, marc-5, Y73F8A.5, arrd-17, lec-3, avr-14, snt-1, ccb-1, tbc-8, sipa-1, gar-1, nlp-8, nanp-1, F54G2.1, sad-1, daf-5,
gbb-2, npr-3, mpz-1, lron-14, ilcr-1, tom-1, cmk-1, gbb-1, T12A7.2, gar-2, C29H12.6, ubc-17, dgk-1, unc-104, cal-4, unc-1, kin-1, trk-1, nssp-60, pdf-1, kcc-2, nlp-14, npr-16, pitp-1, nhr-1,
unc-10, pde-3, ckr-2, ckr-1, kvs-3, unc-80, VM106R.1, kin-2, npr-7, abts-3, madd-4, cdka-1, lev-10, cfi-1, gpcp-1, mgl-3, mec-1, nssp-70, lin-14, F10E7.9, tag-180, arcp-1, ncx-4, jph-1, nrx-1,
lgc-46, twk-2, plc-1, tpa-1, tyra-3, shl-1, rgs-6, F25E5.16, clh-2, lgc-39, srsy-2, frm-3, fmil-1, camt-1, lim-9, dmsr-8, cah-6, tbc-16, C26D10.6, T28D6.5, jnk-1, acy-2, klp-4, cest-19, gpa-7,
slo-2, clip-1, rab-3, unc-79, inx-1, drn-1, ZK265.7, unc-7, dgk-5, amt-3, egl-2, nlp-13, nlp-18, mfsd-6, unc-14, unc-41, lgc-56, nep-21, snt-4, ceh-24, rga-6, cab-1, aat-5, F21D12.3, lge-1,
ida-1, F54E4.3, unc-9, tax-6, syd-1, Y54G2A.26, C03H5.6, aex-3, pde-4, dmsr-1, eat-4, npr-2, unc-103, sbt-1, F28E10.1, unc-77, egl-21, K05F1.6, dgk-3, dop-1, pll-1, unc-18, sue-1, trp-2, nep-11,
pdfr-1, dyc-1, H01G02.3, prhg-1, F32B5.7, kcnl-1, flp-1, sol-1, unc-58, nrsn-1, twk-17, glr-5, cha-1, dop-5, ptp-3, pde-1, rpy-1, unc-2, pghm-1, H11E01.3, hif-1, zfh-2, nep-26, unc-17, acy-1,
unc-13, jip-1, qui-1, cho-1, tmc-1, unc-43, glc-3, ptl-1, exp-2, apt-9, lad-2, slo-1, unc-36, seb-3, dop-2, F54C9.7, F19C6.3, frm-8, dyn-1, glb-25, egl-8, DH11.5, H10E21.5, sng-1, rbf-1

Gene list: regulation of neuromuscular synaptic transmission (GO:1900073)
